Organism: Mus musculus (genes given as human orthologs)
Source: Harmonizome dataset Allen Brain Atlas Adult Mouse Brain Tissue Gene Expression Profiles
Set type: tissue
Association: gene-tissue associations by differential expression of gene across tissues
Measurement: gene expression by in situ hybridization

High expression (798):
UBALD2, TNFRSF25, SULT1B1, PABPC5, HDAC1, IL18R1, EGR4, AREL1, PJA2, ARL1, DCAKD, SEPTIN10, FBXL21P, BCL7A, ARCN1, OR4Q3, CEL, PKDREJ, MRI1, BTC, PTPRE, SLC15A1, CHDH, SKA1, SLC44A5,
FGFBP3, SULT6B1, PRKD2, YME1L1, MRPS9, GRXCR1, ARV1, FCER1A, SEC24D, DLST, LZTR1, BLTP2, NT5E, IL1RAP, NDUFS3, OR52B4, REEP2, CYP2C9, NUP37, REV1, FOXD4, CPSF6, CRYBB3, TNNT1, DAB2,
CTSF, IL10, HS2ST1, CGAS, PGM5, NCOA3, ACSM5, BTBD9, ANKRD27, PPP1R27, CDK6, ZFAND2B, SLC39A6, CLVS2, MAP3K12, UGT1A1, EHD1, BZW1, ADAMTS3, PNPLA1, SAA2-SAA4, NR1I3, TAFA4, RASL10A, PALM2AKAP2,
PPP2R5D, RPL18A, BCL7C, CXCL6, LYPD8, KMT5A, MEI1, SAMM50, BPIFB3, NDUFS4, ZCCHC7, TBC1D22A, BAZ1B, FAM174A, ATP5MC1, RIPK2, ARL8A, CYP7B1, ZNF292, EIF5A, SYCE2, ARSB, HNRNPC, RGS16, TOMM6,
CCDC85A, GRB14, NEO1, IKZF5, MTCL3, PSMD6, CTNND1, INVS, EP400, COPS7B, NOXRED1, ATM, NME4, UBE2I, KRT12, PRDM5, LHFPL6, MSH5, TSPAN14, TLE1, PALLD, TXK, SIRAL2, KCNC2, SPON1,
PLK5, IRAK1BP1, CHML, SLC16A13, CIITA, NSMCE4A, AP5M1, COPS8, PROZ, SHISA9, PABPC1, SH3GL1, PLA2G4E, ACTN2, LRRC7, SLC22A13, NTF3, ZBTB17, GON4L, MRPS28, MMP21, PEA15, BNIPL, TANC1, CKAP4,
SENP2, TMEM38A, IFT57, CDH19, DUSP23, ATF6, SERPINB2, ERCC6L2, PCP4, GGT7, ADGRF5, CARM1, TSPOAP1, TDO2, MYSM1, TBCK, RGS7, PCDHGB2, TRMT44, WRAP73, TOB2, CHFR, ADGRB3, TEX56P, RRP9,
PROX1, GALNT17, MTCH1, IFIT2, RAP1GAP, KIF4A, SURF6, AGFG1, THBS3, ZNF804A, PLPP5, PIAS2, ARL5C, SLC25A51, ABHD13, TTC19, CDON, UGT2A1, UNC13C, PDP1, HOXB4, MB21D2, SH3BP5, TMEM139, BAG4,
PPFIA2, HAUS5, CBX1, NCK1, ADARB1, MALSU1, NTNG1, PTGER3, FAM163B, THOC1, VPS72, ZMAT4, SRGAP1, WDR43, DPH1, NANS, TTLL10, SLC41A2, SEPTIN12, INSIG2, YBEY, SRA1, DGKA, USH2A, USP36,
GPR162, SLC23A2, NLRP4, ZDHHC11, PFN4, ST6GALNAC3, FEN1, TULP1, SUPT5H, RCC2, PLEKHG1, RTTN, ARPC2, CDH9, CCDC136, BLOC1S4, WASHC4, SIPA1L3, DSP, SLC25A38, MIER3, ADARB2, ATL3, PDXP, TSPAN32,
TCF7L2, FUCA1, TGS1, RIT1, C19orf67, DIMT1, GFOD1, NSF, COPZ2, MINDY3, CACNA1C, EFTUD2, SLC6A14, STAMBP, SND1, JAG1, SPHK2, SREK1, NBEA, SLITRK3, CRTC1, C1QL2, CZIB, NEK1, ENAM,
DHX33, FYCO1, MYCL, ZNF778, SHC1, ABHD17C, BARX1, DPY19L2, CLK4, SYDE1, ITIH4, CASZ1, NOL4L, ST14, CATSPERD, TTF2, DGAT2, NGF, CLIP2, SYT9, CNOT3, SLC25A46, INPP4B, VPS18, CD46,
TMEM52, OR51A7, HECA, BLM, MED17, FKBP5, FAM110B, MRGPRX1, MED24, RSRC1, MTX1, PTCHD3, ACBD3, PRDM6, BOK, RFC2, GABRD, FAT4, SPTLC2, MCM6, SCAF11, DDN, SCUBE2, ADAMTS15, ADAMTS14,
ACTRT3, PTPN3, GALE, KIAA0825, CRLF1, SLC25A41, MTF2, MEGF9, AK4, ACSF3, KCTD6, ORAI2, TAB2, RTCB, TRIM44, FABP4, NOP2, SEMA5A, MIB2, GNGT2, DIO2, GPR3, RBM22, PKP2, MEF2A,
LMNB2, SLC71A2, BANP, RAB37, ANKH, PCDHA7, MED12, GBP6, IRAG1, NSMF, HINFP, WNT3A, TSPO2, PDZD8, TMEM273, C21orf91, ZSWIM8, PRKCD, WFDC8, GMPR2, CDC40, LIN37, DGKH, POU4F2, TMEM82,
RBMX, KANSL1, KCNK6, FEZ2, TOPORS, MYO5C, ZP3, GPR12, BTBD6, DNAI1, TMEM61, IRF2, AFAP1, DAGLA, KRT39, EXTL2, KRT27, TESMIN, IL17A, PRDM11, GATA3, RIMOC1, GABRA4, ANKRD40, CACNA1G,
CLMN, ARSK, IL20RB, ANKRD22, ZC3H11A, PAPPA, KDM7A, SEPTIN5, MORN2, GIP, SASH1, MICAL2, GPC1, POLR2G, GJC1, TNFRSF18, GPC4, STAG3, LRRN2, LRRC19, TNRC6B, PPRC1, PRF1, NIM1K, IL9R,
LONP1, NIN, SHMT2, RELL1, GABRA5, SOCS2, FRY, METTL5, FBXO21, SFMBT2, AP3D1, VAX2, CYP46A1, WDR27, HPS4, RMP64, OSBPL5, ANAPC16, SLC24A3, EPHA7, TMEM170A, TDRD5, NT5DC3, SCN8A, RHOB,
KCTD4, KCNG3, NUDT13, CNOT8, EIF3A, TSG101, ADAMTS19, ELL, CERS6, SLC4A7, CRMP1, WDR91, ZNF672, ESYT2, ELMO2, MAD2L1, MMGT1, HEPHL1, GALR3, PDS5A, TRAPPC14, RRAS2, RNF112, CXCL12, DPM1,
CACNB2, MAB21L3, SPOCK3, ADGRA1, ERN2, SF3B3, ROBO3, F13B, TOM1L1, FNDC4, LRIG3, SLC29A1, STK38, NPHS1, IL1R1, LIMA1, ARL6IP5, KLHL22, VANGL1, BOD1L1, ADAM11, KCNJ9, CPOX, LRRTM1, DNAL4,
UTP4, CRY1, ATP2B1, YOD1, CCIN, PIAS4, TRIM45, PRKCE, SYT14, STRA6, CCT2, UNC5C, LIPF, LILRB4, DAPK1, ETV2, ECHDC2, TEAD1, MEIOB, RPL37, C9orf50, TIAL1, LAT, PLEKHA4, TRIM33,
KHDC4, C19orf38, MAP3K6, RGN, OVCA2, AMDHD1, CDC37, CLPX, ERO1B, MTMR12, SIRT1, ARAP2, NELL1, NSUN7, TRPA1, PTPMT1, NUP35, RBM26, MAU2, FYN, LEF1, EDAR, LILRA5, WAC, CATSPERZ,
PTPN4, DHX40, ARHGAP35, RASGRP4, RGR, EIF2B1, GRID2IP, OR4K2, FOXK1, FCSK, CCL25, SIRT7, KLHL30, SLC25A26, CCDC117, SHISAL1, STXBP6, UNC80, SLC9B1, FBH1, TTC4, ENDOU, PDCD1LG2, LRRTM4, RORA,
ELP2, SLC7A14, DNAJC5B, NAT8, PRKG2, TRA2B, TKTL1, TRPC6, PRRT3, CREB5, C1orf52, ACTL9, PLCZ1, ANKRD34C, GPBP1, SERGEF, COMMD1, KLF13, CARMIL1, PARD3, ARK2N, DTWD1, ANKRD10, AMER3, SAMD5,
CHRNA4, FFAR3, KCNU1, CDK5R1, TRIM9, SHC3, POU4F3, GPR15, CCBE1, RPGR, GRM1, RASL12, RAB28, KLC3, LGALS2, VPS45, MRPL52, NUP85, CLPSL2, TFAP2C, CTBP2, CSTF1, CTSA, CCDC12, SYTL3,
ARHGAP39, MED13, EML3, MMD2, CAPG, OR6S1, RNF122, MNT, SH3D19, FUT2, PDZD11, NPR2, ZNF750, INF2, NYX, ITM2B, OR2C1, TRPS1, NDUFA10, GLIS3, PLEKHD1, CCDC166, MRPL49, RLF, NHLRC3,
OR4E2, TNRC6C, SHISA2, PCDHGB4, DGKI, GPR39, SOCS4, PSAPL1, KPTN, ARL6IP1, TMOD4, ST7, DCC, MCUR1, PPP6R2, BAX, POLE, TMEM174, SIN3A, TMEM131, DNAJB11, RASL11A, BPTF, NFYC, SORCS2,
SLC25A53, SCFD2, RBM48, TNFAIP6, KYNU, RPGRIP1, BHLHE40, IFT56, BHLHA9, TMEM41A, TELO2, GMEB1, NPRL3, C12orf57, SIAH1, RNF43, JDP2, RAPGEF3, P3H1, SLC16A8, LRTM2, MFAP5, NPM3, FSAF1, UBAP1,
NR2E3, OTOP3, SACK1F, PPARD, WNK2, RIMBP2, PISD, SOST, IL12RB2, TLX3, DEPDC1, SLC10A6, INA, PTPN14, FITM1, SLITRK6, SAR1A, ZNF827, ILDR1, MEPE, UQCR11, GID4, ZDHHC22, RPL27A, COQ10A,
NT5C3B, SFSWAP, SPTAN1, MPRIP, NSD2, IGF1R, AMOTL1, GDPD5, SLC50A1, SUSD4, OR51F2, APOL6, SUZ12, FGF13, HMG20A, POP4, PROX2, RCSD1, OR52I2, PROM1, C8orf34, TAB1, BANF1, TBC1D20, ADRM1,
PEAK1, PPP1R21, ATP5F1D, RFTN2, MAP7D3, TLN2, RGS8, VLDLR, RAB3IP, IGHMBP2, WIPI1, ZNF180, FAM110C, GSE1, SUGT1, MLST8, GTF2IRD1, CDC42SE1, TADA1, ARL5B, LAMA5, KCNA4, GSTM5, MLLT10, KIAA0232,
CDC42SE2, S100A3, RPRD1A, CPD, ERGIC1, DOK7, ANXA6, CFAP44, ZSWIM4, LRP4, CD93, USP51, PHACTR4, OPN3, TIAM1, LYST, MYH4, RFX3, PLAG1, TMEM135, SLC38A11, SHANK3, TASOR

Low expression (674):
C20orf96, EPB41L5, HCK, AKR1D1, TRMT1L, TMEM231, TMEM255B, LSM10, RNASEH1, CLEC5A, DMWD, EMILIN3, PILRB, BFSP1, ST6GALNAC4, SLC47A1, B3GNT7, GUCY2D, NAALAD2, PMEPA1, LARS2, CRYBG2, TAS2R40, GYS1, C1orf115,
PLA2G4A, TRARG1, LOC81691, UBL5, HTATIP2, TSC22D1, EDEM1, YES1, GARIN2, ZNF879, ATG7, ZNF395, MINAR1, NPR3, GLTPD2, SH2D1B, LRIF1, BEAN1, PIK3C2A, BCLAF3, PRMT3, GHRH, CCDC83, SUPT3H, RUBCNL,
ISG20, HM13, GOLGA5, DAND5, XPC, SYNC, CEP41, SAMD11, PAFAH1B3, CPTP, FCF1, SLC25A31, LRIT1, SLC7A5, GIPC2, CUL4B, WDPCP, GATAD1, CHIA, BEX3, PLET1, GP6, PCDHGA2, VAT1L, ITGA2B,
CDK2AP1, RPS27A, PPIH, TAS2R16, ARTN, SP8, UTS2R, PRIMPOL, FPGS, ISG15, LOC101929469, LEO1, UGP2, RADIL, THTPA, TMEM132C, TMEM185A, PHB1, CCNH, NDUFB4, EMC6, ZNF688, MAGEA11, TMED4, ZNF208,
PIERCE1, CAPSL, HS3ST2, ITPKC, MYO10, NDUFC2, CDC42BPG, CMC2, RFC3, OR1D2, LIPH, HYPK, DNAJB13, PIGK, CORIN, TCF15, SGCA, SPRR3, NME2, DNAH6, ITGA10, SMIM8, SLC17A2, WEE2, LRRC66,
CLCC1, DEPDC7, SCPEP1, ING5, THUMPD2, MAP3K19, LSG1, PIGF, ETFDH, MAP2, RPS6KA6, EPB41L1, GKAP1, HSD17B14, SNRPD3, PPP2R2B, CIMAP1C, NOM1, FAM170B, POLH, MRPL18, ALKBH3, ZNF518A, RPS2, RHBDL3,
FUT4, MRPS6, APOC2, MCM3AP, ITFG2, SRGAP3, SPEM2, RAG2, WHRN, DMTF1, DRC2, OLIG3, FGF6, TLR8, DPYSL2, ZSWIM3, CISD2, KCTD8, CEACAM19, NUBP2, SLC67A2, ALDH16A1, GARIN5A, MYRF, SQLE,
COL9A1, MKRN3, FOSL1, BIRC5, TYW3, MEFV, BSDC1, GNPDA2, NOP9, HOXB6, GPR55, PRPF38B, SLC25A36, FAM216B, SELL, RAX, TBC1D23, CDKN1A, HMGXB3, MIEN1, TLX2, UTRN, ITGA2, C17orf58, GIMAP4,
RNF208, LRR1, GPRIN2, CNIH1, EFHD2, TIMD4, MTMR6, GFI1, HSD3B2, DIO1, ATP1A1, KATNBL1, MAN2B1, ANXA9, CROCC, ARL14, ACTBL2, MSL1, BBS5, OMG, CPNE3, GPX1, MINDY1, ACACB, NUDCD2,
S100A8, MED18, XIRP2, CAMSAP3, SRD5A3, PTGES3, ACTR3, INO80C, ANKK1, EFHC2, F10, NTRK2, TAGLN3, TMEM266, RPP21, MGARP, SRP14, RALB, EFHD1, FRG1, UBR7, LRRC63, STK40, SYTL5, RHBDF1,
AGTRAP, TBX3, PTDSS1, GUCY1A1, RRAGB, TXNRD2, BPIFB1, SPCS2, COPS6, DDIT4L, GREB1L, DND1, PDIA3, DNAAF11, WDTC1, MTUS2, COL2A1, EBNA1BP2, TUBGCP6, SMPD1, RAB2A, SCAMP3, SPECC1L, FCN1, BRD8,
STXBP5L, HPRT1, MAEL, DEPTOR, CHSY3, PTS, FHAD1, TRAPPC4, MIA2, RNASEH2C, SYCE1, LDLRAD4, TTC24, PLPP4, EDN2, TAF15, LRRC27, POU2AF3, RPN1, UBXN7, ALKBH6, ANKRD49, STK11IP, TTK, BOLA1,
EPOP, TNPO1, HSD17B10, FMO5, SPATA18, MRPS23, TICRR, CASR, FANCM, CD300LG, SMPX, NKG7, FGGY, SERINC3, UBL4A, DNAAF6, DNAJB12, SEL1L, H1-3, CYP2U1, TSTD2, LOC728637, SERPINA5, TMEM50A, IGLON5,
PARM1, ZKSCAN8, RRAGC, MSH4, PPP1R3F, SKAP1, FBXL4, PCK1, ATP5IF1, SH3TC1, SLC22A17, HSP90B1, MRGPRX2, MSRB3, PGRMC2, SCG3, ENY2, FOLR1, TIMP1, AGMO, TCP11L1, PSMD1, FIG4, TAL2, PKIG,
TIGD3, SDF2, CCDC54, RC3H1, MMP7, CRYGS, TMEM147, CFAP68, UBE2N, CCDC38, SLC49A4, CNTLN, RHOF, VRTN, PTGR1, HAUS4, FTCD, RGSL1, NMB, FAM78B, THBD, SOCS5, CLPTM1, NDUFA12, GSTA3,
PILRA, EMILIN2, PPTC7, PRXL2B, NDUFAF7, SMPDL3A, ODF2L, OR6B1, TOR1AIP1, HSD17B2, AARSD1, TAPBPL, SCARB2, CDC50A, TTC3, FANK1, TOP2B, SLC61A1, GALNTL6, GPR6, C2orf81, SMIM14, LIN28B, RPS26, MYOZ1,
PLA2G1B, SLC19A2, CUL4A, RER1, ABHD11, PHC2, ADAM28, ATP6AP1, PHF8, ELF3, LTK, SAMSN1, HDAC3, MYO3A, DDX11, ZNF407, PCNP, RASA2, DRC3, LAP3, VAPA, MRPL12, CYP26B1, OC90, ARF1,
STXBP1, GSPT2, CDH18, DOK1, PAIP2B, PIM3, USO1, CYB561D2, DPH7, SLC7A13, SLC26A8, NUCB1, ST8SIA4, TMED3, MTOR, PSTPIP1, MBD3, ZNF618, ATP6V1H, DHX35, ACP6, PCYT1B, PDIA6, ZSCAN20, ANKRD34B,
RORC, SNX10, NRG4, MINPP1, CDC34, KCNT1, TSHZ2, PPEF2, FBXL18, CLN6, STAMBPL1, YARS2, C16orf86, NAT10, SPR, GLOD5, PRPS2, PFDN5, CRYZ, YJU2, ARHGAP26, GTSE1, SPOUT1, EHD4, BCAS2,
CHST4, SLC20A1, PTGER1, NDFIP2, MMP11, FAM76A, KCNIP1, ARMC8, E2F3, FANCD2, PLEKHB2, B4GALT6, GNG11, RPL5, ARID3A, TOMM20, CRELD2, SCRN1, ADGRL2, GNAI1, CA13, CAPZA1, CCDC93, CNR1, ETAA1,
LAMTOR4, CXCL16, PUDP, BCL2, WWP2, CREBZF, SCNN1G, AKR1B1, RTL5, ZNF408, RACK1, TXNDC11, DARS2, RIOK1, IDS, SLC24A5, PCBD2, SLC33A1, CETN3, MRPL37, VEPH1, CAPN7, GSTM3, AGTR1, AGR3,
CFAP65, PHOX2A, PROK2, SLC7A1, MSH6, PNPLA5, ELP3, CHAF1B, TLR5, ZFAND2A, TMEM69, UBA7, FAM107B, TMEM121, L3HYPDH, PSMB1, AHNAK2, KCNB2, GCH1, PSMB11, NANOS3, FTMT, LOC390937, BPI, GML,
DHX9, LRPAP1, COPS5, SEMA3A, INTS2, MOB3A, RAB29, MCRIP2, FBXO44, TEX264, H2AC15, KLHL29, GASK1A, PLAC1, ATPSCKMT, SLC25A32, GPR62, MVB12B, BSG, OXLD1, ANKUB1, DYDC2, CMTM4, ATP6V1A, MED30,
ADAMTSL2, RIMKLB, PCMTD1, GREM1, WFDC2, UMOD, NDUFA2, CNDP1, CAMKMT, SUSD3, NRM, NODAL, IFT27, CDCA2, TASP1, APOBR, PPM1A, C9orf72, MRPS2, GPR85, HOXB1, PPL, GPR156, SLC71A1, B3GNT8,
CEBPE, WFS1, PLAAT1, TNFRSF8, SGSM3, ERAP1, ZNF91, CPAP, CAPZA3, FSD2, CXCR2, SLC5A11, ERICH6B, HIBCH, ZBTB24, FXYD6, FASTKD2, MKKS, ELAC2, CD226, SDF4, SPRED3, CRIPTO, FAM168B, RIDA,
LMX1B, SLAMF1, CADM1, COPS3, STEAP1, SLC9A6, ANKS3, GAD1, LYPD4, TMEM35A, LASP1, SGSM1, WFIKKN1, SMIM5, CYB5D1, ADRB2, PLXNA1, TMEM117, DNER, LAMA3, ZMPSTE24, RHBDD3, CHP1, ACSL5, PDCD6,
CCL22, SLC9D1, OSGEPL1, MLF1, PPCDC, LETM2, SCARA5, BTRC, SELP, ZC3H8, GPR75, BNIP3L, GPR61, ZNF804B, STX17, GPR139, LAMTOR1, ZNF780A, IFIT1, UPB1, BTK, ORMDL3, GMFB, PNMA8B

Gene set: Medial geniculate complex, dorsal part
